Gene list: negative regulation of oxidoreductase activity
Species: Homo sapiens
Database: Harmonizome dataset GO Biological Process Annotations 2023
Description: Any process that stops or reduces the rate of oxidoreductase activity, the catalysis of an oxidation-reduction (redox) reaction, a reversible chemical reaction in which the oxidation state of an atom or atoms within a molecule is altered. (Gene Ontology, GO_0051354)
Link: http://amigo.geneontology.org/amigo/term/GO_0051354
Set type: biological process
Association: gene-biological process associations from curated gene annotations
Measurement: association by literature curation

Genes (11):
AOC3 DRD5 ETFBKMT GZMA HDAC6 HP INS MT3 OXA1L PRKN SNCA
